# NONHSAG026689

Organism: Homo sapiens
Source: miEAA, NPInter mature

microRNAs (5):
- hsa-miR-106a-3p
- hsa-miR-20b-3p
- hsa-miR-340-5p
- hsa-miR-410-3p
- hsa-miR-93-3p
